Organism: Homo sapiens
Source: Enrichr library Rummagene signatures
Set type: gene sets mined from supplementary tables of open-access papers
Resource: https://rummagene.com/

Labelled down (34):
- ETV4 (ETS variant transcription factor 4)
- SIPA1L1 (signal induced proliferation associated 1 like 1)
- DACH1 (dachshund family transcription factor 1)
- AJUBA (ajuba LIM protein)
- KRT18 (keratin 18)
- TRIB2 (tribbles pseudokinase 2)
- SMURF2 (SMAD specific E3 ubiquitin protein ligase 2)
- PELI1 (pellino E3 ubiquitin protein ligase 1)
- ABCA9 (ATP binding cassette subfamily A member 9)
- PGRMC1 (progesterone receptor membrane component 1)
- PLEKHG1 (pleckstrin homology and RhoGEF domain containing G1)
- DOCK9 (dedicator of cytokinesis 9)
- PTPRK (protein tyrosine phosphatase receptor type K)
- TMEM130 (transmembrane protein 130)
- ALDH1B1 (aldehyde dehydrogenase 1 family member B1)
- SGIP1 (SH3GL interacting endocytic adaptor 1)
- LIMCH1 (LIM and calponin homology domains 1)
- GLT8D2 (glycosyltransferase 8 domain containing 2)
- TCF4 (transcription factor 4)
- WEE1 (WEE1 G2 checkpoint kinase)
- MMP16 (matrix metallopeptidase 16)
- TFAP2A (transcription factor AP-2 alpha)
- CSRNP3 (cysteine and serine rich nuclear protein 3)
- SMAD3 (SMAD family member 3)
- CHODL (chondrolectin)
- FRMD6 (FERM domain containing 6)
- TNFSF15 (TNF superfamily member 15)
- ZNF711 (ZFX family zinc finger ZNF711)
- CCDC14 (coiled-coil domain containing 14)
- STARD13 (StAR related lipid transfer domain containing 13)
- UGCG (UDP-glucose ceramide glucosyltransferase)
- PGM5 (phosphoglucomutase 5)
- LTBP2 (latent transforming growth factor beta binding protein 2)
- PYROXD2 (pyridine nucleotide-disulphide oxidoreductase domain 2)

Gene set: PMC7299312-pgen.1008601.s013.xlsx-Endo IV Down All treatments-Unnamed 5
Study: PMC7299312
